# negative regulation of muscle cell differentiation

Organism: Sus scrofa
Source: Gene Ontology annotations
Aspect: biological process
Evidence codes: IEA electronic annotation; ISS sequence or structural similarity

Any process that stops, prevents, or reduces the frequency, rate or extent of muscle cell differentiation.

Genes annotated directly (5):
- PTBP1 (polypyrimidine tract binding protein 1): involved in, IEA; ISS
- ZBED6 (zinc finger BED-type containing 6): involved in, IEA
- ID2 (inhibitor of DNA binding 2): involved in, IEA
- TCF23 (transcription factor 23): involved in, IEA
- IGF2 (insulin like growth factor 2): involved in, ISS

Further genes annotated to more specific terms (26):
DLL1, NKX2-5, NFATC1, MECP2, FZD7, RBPMS2, NFATC3, SOX6, DNMT1, HEY1, HDAC5, RPL3L, NFATC2, BMP2, BHLHA15, NOTCH1, SHH, BHLHE41, PDGFB, FOXO4, HEY2, CCN3, DKK1, EREG, SMAD4,
GSK3A

Identifier: GO:0051148
Synonyms: down regulation of muscle cell differentiation; down-regulation of muscle cell differentiation; downregulation of muscle cell differentiation
Parent terms: is a negative regulation of cell differentiation; is a regulation of muscle cell differentiation
Regulates: negatively regulates muscle cell differentiation
Child terms with annotated genes: negative regulation of smooth muscle cell differentiation (12); negative regulation of striated muscle cell differentiation (14)
